# MHC CLASS II DEFICIENCY 5

Organism: Rattus norvegicus
Source: Rat Genome Database disease ontology annotations
Evidence codes: ISO sequence orthology

An autosomal recessive disorder characterized by defective cell surface expression of class II HLA molecules on the surface of peripheral blood B cells, monocytes, and activated T cells. Caused by homozygous mutation in the RFX5 gene on chromosome 1q21.

Genes annotated directly (1):
- Rfx5 (regulatory factor X5): ISO from OMIM

Identifier: DOID:9009174
Synonyms: Bare Lymphocyte Syndrome Type 2, Complementation Group E; BARE LYMPHOCYTE SYNDROME, TYPE II, COMPLEMENTATION GROUP E; MHC2D5
Parent terms: is a MHC class II deficiency
